Thickened ears
Homo sapiens, DisGeNET, all sources

UMLS: C4024168
Class: Anatomical Abnormality

Score 0.1 to 0.3 (7):
- ATP6V1B2 (ATPase H+ transporting V1 subunit B2)
- KCNH1 (potassium voltage-gated channel subfamily H member 1)
- KCNJ11 (potassium inwardly rectifying channel subfamily J member 11)
- PTCH1 (patched 1)
- ABCC8 (ATP binding cassette subfamily C member 8)
- TAF1 (TATA-box binding protein associated factor 1)
- ASXL1 (ASXL transcriptional regulator 1)
